Cell type: Epithelial cell, Adipose tissue
Species: Homo sapiens
Database: CellMarker 2.0
Cell Ontology: CL:0000066
Papers: MicroRNA-145 Regulates the Differentiation of Adipose Stem Cells Toward Microvascular Endothelial Cells and Promotes Angiogenesis. Circulation research 2019 (PMID 31219744) | Knowledge synthesis of 102 million biomedical documents augments the deep expression profiling of coronavirus receptors. eLife 2020 (PMID 32463365)
Tissue: Adipose tissue
Condition: normal

Marker genes (7):
- CLDN3 (claudin 3): experiment (PMID 32463365)
- KRT18 (keratin 18): experiment (PMID 32463365)
- EPCAM (epithelial cell adhesion molecule): experiment (PMID 32463365)
- KDR (kinase insert domain receptor): reported as VEGFR2; experiment (PMID 31219744)
- KRT8 (keratin 8): experiment (PMID 32463365)
- VE-cadherin: experiment (PMID 31219744)
- VWF (von Willebrand factor): experiment (PMID 31219744)
